GO term: preribosome, small subunit precursor
Species: Saccharomyces cerevisiae S288C
Database: Gene Ontology annotations
Description: A preribosomal complex consisting of 20S pre-rRNA, ribosomal proteins including late-associating small subunit proteins, and associated proteins; a precursor of the eukaryotic cytoplasmic small ribosomal subunit.
Identifier: GO:0030688
Parent terms: is a preribosome
Child terms with annotated genes: Noc4p-Nop14p complex (2)
Aspect: cellular component
Evidence codes: IBA biological aspect of ancestor; IDA direct assay; IEA electronic annotation

Genes annotated directly (23):
- UTP7 (Utp7p): part of, IDA PMID:15167894
- RIO1 (protein kinase RIO1): part of, IBA
- RPS3 (40S ribosomal protein uS3 RPS3): part of, IDA PMID:16738661
- ENP1 (snoRNA-binding rRNA-processing protein ENP1): part of, IDA PMID:15167894; IDA PMID:16738661; IBA
- RRP12 (mRNA-binding protein RRP12): part of, IDA PMID:15167894
- KRE33 (ribosome biosynthesis protein KRE33): part of, IDA PMID:15167894
- NOP14 (snoRNA-binding rRNA-processing protein NOP14): part of, IDA PMID:15167894
- RIO2 (protein kinase RIO2): part of, IBA
- UTP20 (Utp20p): part of, IDA PMID:17652137
- DIM1 (putative dimethyladenosine transferase): part of, IDA PMID:15167894
- FAL1 (ATP-dependent RNA helicase FAL1): part of, IDA PMID:15167894
- KRR1 (ribosome biosynthesis protein KRR1): part of, IDA PMID:15167894
- NOB1 (rRNA-binding endoribonuclease): part of, IDA PMID:12588997; IBA
- EFG1 (Efg1p): part of, IDA PMID:22588997
- NOP9 (RNA-binding RNA processing protein NOP9): part of, IDA PMID:17956976; IBA
- NOC4 (ribosome biosynthesis protein NOC4): part of, IDA PMID:15167894
- HRR25 (serine/threonine protein kinase HRR25): part of, IDA PMID:15167894
- SQS1 (Sqs1p): part of, IDA PMID:16227579; IDA PMID:19927118
- LTV1 (ribosome biogenesis protein LTV1): part of, IDA PMID:15167894; IDA PMID:16738661; IBA
- RRP1 (Rrp1p): part of, IEA
- TSR1 (small subunit rRNA maturation protein TSR1): part of, IDA PMID:15167894
- UTP10 (snoRNA-binding rRNA-processing protein UTP10): part of, IDA PMID:15167894; IDA PMID:17652137
- SLX9 (Slx9p): part of, IDA PMID:17018574; IEA
